Organism: Homo sapiens
Source: miEAA, miRPathDB GO Biological process mature

microRNAs (12):
- hsa-miR-449a
- hsa-miR-145-5p
- hsa-miR-452-5p
- hsa-miR-199a-5p
- hsa-miR-144-3p
- hsa-miR-18a-5p
- hsa-miR-624-3p
- hsa-miR-422a
- hsa-miR-21-5p
- hsa-miR-212-3p
- hsa-miR-200a-3p
- hsa-miR-203a-3p

microRNA set: secondary palate development
